Structure: tooth (part 1 of 3)
Species: Mus musculus
Database: Alliance of Genome Resources curated wild-type expression
Identifier: EMAPA:32906
Parent terms: part of jaw
Child terms with annotated genes: lower jaw tooth (1217); upper jaw tooth (943); incisor (1413); tooth mesenchyme (450); molar (1130); tooth epithelium (542); dental pulp (93); tooth substance (29); tooth basement membrane (5); cap stage tooth (108); bell stage tooth (105); tooth root (6); enamel knot (109)
Aspect: anatomical structure
Further genes annotated only to more specific terms: 1351

Genes expressed here (1409):
- Pycr1: (TS22, RNA in situ) PMID:14681479
- Ascl4 (achaete-scute family bHLH transcription factor 4): (TS20, RNA in situ) PMID:38770834
- Pold1 (polymerase (DNA directed), delta 1, catalytic subunit): (TS22, RNA in situ) PMID:14681479
- Crb1: (TS22, RNA in situ) PMID:14681479
- Ntrk2: (TS22, RNA in situ) PMID:2555172
- Cad: (TS22, RNA in situ) PMID:14681479
- Por: (TS22, RNA in situ) PMID:14681479
- Pappa2: (TS22, RNA in situ) PMID:14681479
- Kdr (kinase insert domain protein receptor): (TS22, immunohistochemistry) PMID:27234941
- Rpn1: (TS22, RNA in situ) PMID:14681479
- Slc2a4: (TS28, immunohistochemistry) PMID:22226978
- Mecp2: (TS22, RNA in situ) PMID:14681479
- Ccnd2: (TS22, RNA in situ) PMID:14681479
- Acadm: (TS22, RNA in situ) PMID:14681479
- Pde11a (phosphodiesterase 11A): (TS23, immunohistochemistry) PMID:33127481; (TS28, immunohistochemistry) PMID:33127481; 2 more
- Ambn: (TS28, RT-PCR) PMID:17374359; (TS27, RT-PCR) PMID:33195274; 3 more
- Ctcf: (TS27, RNA in situ) PMID:15618518
- Aspa (aspartoacylase): (TS22, RNA in situ) PMID:14681479
- Plcb3: (TS22, RNA in situ) PMID:14681479
- Aff1: (TS22, RNA in situ) PMID:14681479
- Uchl1: (TS22, RNA in situ) PMID:14681479
- Abcg1: (TS22, RNA in situ) PMID:14681479
- Ocln: (TS22, immunohistochemistry) PMID:12507281; (TS27, immunohistochemistry) PMID:28331230; 2 more
- Dck: (TS22, RNA in situ) PMID:14681479
- Birc5: (TS22, RNA in situ) PMID:14681479
- Lgr5: (TS21, RNA in situ) PMID:9920770
- Oat: (TS22, RNA in situ) PMID:14681479
- Gnai2: (TS22, RNA in situ) PMID:14681479
- C1galt1: (TS22, RNA in situ) PMID:14681479
- Prkag2: (TS22, RNA in situ) PMID:14681479
- Plcg1 (phospholipase C, gamma 1): (TS22, RNA in situ) PMID:14681479
- Galk1: (TS22, RNA in situ) PMID:14681479
- Rxra (retinoid X receptor alpha): (TS27, RNA in situ) PMID:15618518
- Enoph1: (TS22, RNA in situ) PMID:14681479
- Dgkg: (TS22, RNA in situ) PMID:14681479
- Smarcd1: (TS27, RNA in situ) PMID:15618518
- Cdh1: (TS22, RNA in situ) PMID:14681479; (TS27, RT-PCR) PMID:34957547
- Sap18: (TS27, RNA in situ) PMID:15618518
- Slit2: (TS23, RNA in situ) PMID:10433822; (TS22, RNA in situ) PMID:14681479
- Tmod3: (TS22, RNA in situ) PMID:14681479
- Erg: (TS22, RNA in situ) PMID:14681479
- Ghrl: (TS22, RNA in situ) PMID:14681479
- Nr1h2: (TS27, RNA in situ) PMID:15618518
- Pfkl: (TS22, RNA in situ) PMID:14681479
- Sostdc1: (TS22, RNA in situ) PMID:14623234; (TS28, knock-in reporter) PMID:23994639
- Acp5: (TS22, RNA in situ) PMID:14681479
- Csnk2a2: (TS22, RNA in situ) PMID:14681479
- Akr1b1: (TS22, RNA in situ) PMID:14681479
- Actr10: (TS22, RNA in situ) PMID:14681479
- Satb1: (TS22, RNA in situ) PMID:14681479
- Hmgb2: (TS27, RNA in situ) PMID:15618518
- Man2b1 (mannosidase 2, alpha B1): (TS22, RNA in situ) PMID:14681479
- Hes1: (TS24, RNA in situ) PMID:8892234
- Lhx8: (TS22, RNA in situ) PMID:14681479; (TS27, RNA in situ) PMID:8929991
- Ndufab1: (TS22, RNA in situ) PMID:14681479
- Med14: (TS22, RNA in situ) PMID:14681479
- Stk25: (TS22, RNA in situ) PMID:14681479
- Setd5: (TS22, RNA in situ) PMID:14681479
- Pgk1: (TS22, RNA in situ) PMID:14681479; (TS23, western) PMID:18228199
- Hes6: (TS22, RNA in situ) PMID:14681479
- Alg8: (TS22, RNA in situ) PMID:14681479
- Smpd1 (sphingomyelin phosphodiesterase 1, acid lysosomal): (TS22, RNA in situ) PMID:14681479
- Brd7: (TS28, RT-PCR) PMID:17374359; (TS27, RT-PCR) PMID:17374359
- Ube2k: (TS22, RNA in situ) PMID:14681479
- Ptdss1: (TS22, RNA in situ) PMID:14681479
- Idi1 (isopentenyl-diphosphate delta isomerase): (TS22, RNA in situ) PMID:14681479
- Tmem131l (transmembrane 131 like): (TS22, RNA in situ) PMID:14681479; (TS22, RNA in situ) PMID:17953485
- Rdh13: (TS22, RNA in situ) PMID:14681479
- Nme2: (TS22, RNA in situ) PMID:14681479
- Spcs2 (signal peptidase complex subunit 2 homolog (S. cerevisiae)): (TS22, RNA in situ) PMID:14681479
- Slc16a1: (TS22, RNA in situ) PMID:14681479
- Cox5b-ps: (TS22, RNA in situ) PMID:14681479
- Ube3b: (TS22, RNA in situ) PMID:14681479
- Ckmt1: (TS22, RNA in situ) PMID:14681479
- Mapk6: (TS22, RNA in situ) PMID:14681479
- Pip4k2a: (TS22, RNA in situ) PMID:14681479
- Arid1b: (TS22, RNA in situ) PMID:14681479
- Cds2: (TS25, RNA in situ) PMID:9889000
- Polr2g: (TS22, RNA in situ) PMID:14681479
- Pde7a (phosphodiesterase 7A): (TS22, RNA in situ) PMID:14681479
- Npepps: (TS22, RNA in situ) PMID:14681479
- 9130024F11Rik: (TS22, RNA in situ) PMID:17953485; (TS22, RNA in situ) PMID:14681479
- Pde1a: (TS22, RNA in situ) PMID:14681479
- Dhcr24: (TS22, RNA in situ) PMID:14681479
- Uqcr11: (TS22, RNA in situ) PMID:14681479
- Grik1: (TS22, RNA in situ) PMID:14681479
- Taldo1: (TS22, RNA in situ) PMID:14681479
- Rasgrf1: (TS22, RNA in situ) PMID:17953485; (TS22, RNA in situ) PMID:14681479
- Pofut2: (TS22, RNA in situ) PMID:14681479
- Usf1: (TS27, RNA in situ) PMID:15618518
- Impa1 (inositol (myo)-1(or 4)-monophosphatase 1): (TS22, RNA in situ) PMID:14681479
- Tfdp1: (TS27, RNA in situ) PMID:15618518; (TS24, RNA in situ) PMID:9000141
- Ass1: (TS22, RNA in situ) PMID:14681479
- Ptpru: (TS22, RNA in situ) PMID:14681479
- Anxa11: (TS22, RNA in situ) PMID:14681479
- Ndufa5: (TS22, RNA in situ) PMID:14681479
- Ca15: (TS22, RNA in situ) PMID:14681479
- Wnt8a: (TS22, RNA in situ) PMID:14681479
- Gmds: (TS22, RNA in situ) PMID:14681479
- Gsta1 (glutathione S-transferase, alpha 1 (Ya)): (TS22, RNA in situ) PMID:14681479
- S100a10: (TS22, RNA in situ) PMID:14681479
- Cyp51: (TS22, RNA in situ) PMID:14681479
- Stil: (TS22, RNA in situ) PMID:14681479
- Hmbs (hydroxymethylbilane synthase): (TS22, RNA in situ) PMID:14681479
- Nr2c1: (TS25, immunohistochemistry) PMID:26712358
- Cnih2: (TS22, RNA in situ) PMID:14681479
- Pomgnt1 (protein O-linked mannose beta 1,2-N-acetylglucosaminyltransferase): (TS22, RNA in situ) PMID:14681479
- Gart: (TS22, RNA in situ) PMID:14681479
- Clu: (TS22, RNA in situ) PMID:14681479; (TS28, RT-PCR) PMID:17374359; 1 more
- Syncrip: (TS22, RNA in situ) PMID:14681479; (TS27, RNA in situ) PMID:16033648
- Irx3: (TS27, RT-PCR) PMID:36773339
- Ogdh: (TS22, RNA in situ) PMID:14681479
- Gstp1: (TS22, RNA in situ) PMID:14681479
- Galnt1: (TS22, RNA in situ) PMID:14681479
- Gabpa: (TS22, RNA in situ) PMID:14681479
- Alyref: (TS27, RNA in situ) PMID:16033648
- Glud1: (TS22, RNA in situ) PMID:14681479
- Rnf149: (TS22, RNA in situ) PMID:14681479
- Hk1: (TS22, RNA in situ) PMID:14681479
- Gadd45g: (TS22, RNA in situ) PMID:14681479
- Taf1: (TS27, RNA in situ) PMID:15618518
- Per1: (TS27, RT-PCR) PMID:21156215; (TS28, immunohistochemistry) PMID:21156215; 1 more
- Pld1: (TS22, RNA in situ) PMID:14681479
- Nudt21: (TS22, RNA in situ) PMID:14681479
- Evx1: (TS27, RNA in situ) PMID:15618518
- Cldn10: (TS22, RT-PCR) PMID:33195274; (TS27, RT-PCR) PMID:33195274; 2 more
- Ahr: (TS23, immunohistochemistry) PMID:8589437; (TS20, RNA in situ) PMID:12068950; 2 more
- Pde5a: (TS22, RNA in situ) PMID:14681479
- Cbx1: (TS22, RNA in situ) PMID:14681479
- Lgals7 (lectin, galactose binding, soluble 7): (TS24, RNA in situ) PMID:10410902
- Utrn: (TS23, RNA in situ) PMID:8589441
- Hsd17b4: (TS22, RNA in situ) PMID:14681479
- H2bc4: (TS22, RNA in situ) PMID:14681479
- Cux1: (TS22, RNA in situ) PMID:14681479; (TS27, RNA in situ) PMID:15618518
- Vegfd: (TS25, RNA in situ) PMID:9622638
- Zfp26: (TS27, RNA in situ) PMID:15618518
- Aff3 (AF4/FMR2 family, member 3): (TS22, RNA in situ) PMID:14681479
- Snai2: (TS27, RNA in situ) PMID:15618518
- Aff4: (TS22, RNA in situ) PMID:14681479
- Hnf4a (hepatic nuclear factor 4, alpha): (TS22, RNA in situ) PMID:14681479
- Amd2: (TS22, RNA in situ) PMID:14681479
- Myom1: (TS22, RNA in situ) PMID:14681479
- Alg2: (TS22, RNA in situ) PMID:14681479
- Echs1 (enoyl Coenzyme A hydratase, short chain, 1, mitochondrial): (TS22, RNA in situ) PMID:14681479
- Plxnb1: (TS22, RNA in situ) PMID:14681479; (TS22, RNA in situ) PMID:15661641
- Gli3: (TS22, RNA in situ) PMID:8150204; (TS27, RNA in situ) PMID:12385751
- Atp5f1a: (TS22, RNA in situ) PMID:14681479
- Skp1: (TS27, RNA in situ) PMID:15618518
- Klf2 (Kruppel-like transcription factor 2 (lung)): (TS22, RNA in situ) PMID:14681479
- Bdh2: (TS22, RNA in situ) PMID:14681479
- Atp5pb: (TS22, RNA in situ) PMID:14681479
- Pcx: (TS22, RNA in situ) PMID:14681479
- Pdxp: (TS22, RNA in situ) PMID:14681479
- Pgam1: (TS22, RNA in situ) PMID:14681479
- Lmo2: (TS22, RNA in situ) PMID:14681479
- Etv3: (TS27, RNA in situ) PMID:15618518
- Trib2: (TS22, RNA in situ) PMID:14681479
- Trit1: (TS22, RNA in situ) PMID:14681479
- Rnf19a: (TS27, RNA in situ) PMID:15618518
- Ywhah: (TS22, RNA in situ) PMID:14681479
- Atp6v0c: (TS22, RNA in situ) PMID:14681479
- Asl: (TS22, RNA in situ) PMID:14681479
- Smad5: (TS22, RNA in situ) PMID:14681479; (TS20, immunohistochemistry) PMID:22302143
- Nars1 (asparaginyl-tRNA synthetase 1): (TS22, RNA in situ) PMID:14681479
- Urod: (TS22, RNA in situ) PMID:14681479
- Cdh2: (TS27, RT-PCR) PMID:34957547; (TS22, RNA in situ) PMID:14681479
- Tead1: (TS20, immunohistochemistry) PMID:33984529
- Cldn8 (claudin 8): (TS22, RNA in situ) PMID:14681479
- Six6: (TS27, RNA in situ) PMID:15618518
- Cyc1: (TS22, RNA in situ) PMID:14681479
- Srebf1: (TS22, RNA in situ) PMID:14681479
- Tenm3: (TS22, RNA in situ) PMID:14681479
- Rspo4: (TS25, RNA in situ) PMID:17035101; (TS23, RNA in situ) PMID:17035101
- Bmi1: (TS22, RNA in situ) PMID:14681479
- Tgfbi: (TS24, RNA in situ) PMID:10913330
- Arid3b: (TS27, RNA in situ) PMID:15618518
- Trim25: (TS22, RNA in situ) PMID:14681479
- Alg3: (TS22, RNA in situ) PMID:14681479
- Ccn2: (TS22, RNA in situ) PMID:12712324; (TS27, immunohistochemistry) PMID:28825193; 1 more
- Rps6ka2: (TS20, RNA in situ) PMID:24416220
- Kpna2: (TS22, RNA in situ) PMID:14681479
- Kitl: (TS22, RNA in situ) PMID:14681479
- Cntn1: (TS22, RNA in situ) PMID:14681479
- Myb: (TS22, RNA in situ) PMID:14681479
- Atp8b1: (TS28, RNA in situ) PMID:11015572
- Lpcat4: (TS22, RNA in situ) PMID:14681479
- Pnpo: (TS22, RNA in situ) PMID:14681479
- Gtf3c2: (TS22, RNA in situ) PMID:14681479
- Cyp26b1: (TS22, RNA in situ) PMID:14681479
- Bub1: (TS22, RNA in situ) PMID:14681479
- Sp6: (TS27, RNA in situ) PMID:15618518; (TS20, RNA in situ) PMID:14551215
- Idh1 (isocitrate dehydrogenase 1 (NADP+), soluble): (TS22, RNA in situ) PMID:14681479
- Ndufb6: (TS22, RNA in situ) PMID:14681479
- Trio: (TS28, RNA in situ) PMID:33754063; (TS28, immunohistochemistry) PMID:33754063; 5 more
- Gapdh (glyceraldehyde-3-phosphate dehydrogenase): (TS22, RNA in situ) PMID:14681479
- Pycr2: (TS22, RNA in situ) PMID:14681479
- Iars1: (TS22, RNA in situ) PMID:14681479
- Nfrkb: (TS22, RNA in situ) PMID:14681479
- Plcb4: (TS22, RNA in situ) PMID:14681479
- Ap2m1: (TS22, RNA in situ) PMID:14681479
- Copg1: (TS22, RNA in situ) PMID:14681479
- Baz2b: (TS27, RNA in situ) PMID:15618518
- Ezr: (TS22, RNA in situ) PMID:14681479
- Dsc3: (TS22, RNA in situ) PMID:9404003
- Foxm1: (TS22, RNA in situ) PMID:14681479; (TS23, immunohistochemistry) PMID:21270518
- Taf1d: (TS22, RNA in situ) PMID:14681479
- Ralb: (TS22, RNA in situ) PMID:11025226; (TS24, RNA in situ) PMID:11025226
- Rnaset2a: (TS22, RNA in situ) PMID:14681479
- Pdxk: (TS22, RNA in situ) PMID:14681479
- Chrd: (TS22, RNA in situ) PMID:14681479
- Rbp2: (TS28, RT-PCR) PMID:17374359; (TS27, RT-PCR) PMID:17374359
- Tle4: (TS24, RNA in situ) PMID:8892234
- Ak4: (TS22, RNA in situ) PMID:14681479
- Mboat7: (TS22, RNA in situ) PMID:14681479
- Lamb3: (TS26, RNA in situ) PMID:8081888; (TS26, immunohistochemistry) PMID:8081888; 2 more
- Acad8: (TS22, RNA in situ) PMID:14681479
- Tuft1: (TS28, immunohistochemistry) PMID:9074935
- Ldhc (lactate dehydrogenase C): (TS22, RNA in situ) PMID:14681479
- Cars1: (TS22, RNA in situ) PMID:14681479
- Dusp16: (TS22, RNA in situ) PMID:14681479
- Gpx3: (TS22, RNA in situ) PMID:14681479
- Irx5: (TS27, RT-PCR) PMID:36773339
- Btf3l4: (TS22, RNA in situ) PMID:14681479
- Gpx4: (TS22, RNA in situ) PMID:14681479
- Cenpf: (TS22, RNA in situ) PMID:14681479
- Ndufs2: (TS22, RNA in situ) PMID:14681479
- Setd7: (TS22, RNA in situ) PMID:14681479
- Acox1: (TS22, RNA in situ) PMID:14681479; (TS27, RT-PCR) PMID:17374359
- Polr3f: (TS22, RNA in situ) PMID:14681479
- Ddost: (TS22, RNA in situ) PMID:14681479
- P3h4: (TS22, RNA in situ) PMID:14681479
- Smad9: (TS20, immunohistochemistry) PMID:22302143
- Patz1: (TS22, RNA in situ) PMID:14681479; (TS25, RNA in situ) PMID:22886576
- Camk2g: (TS22, RNA in situ) PMID:14681479
- Ctsa: (TS22, RNA in situ) PMID:14681479
- Cyp26c1: (TS22, RNA in situ) PMID:18561907
- Vegfb: (TS25, immunohistochemistry) PMID:10340753; (TS22, immunohistochemistry) PMID:10340753; 1 more
- Col5a1: (TS28, northern) PMID:15579311
- Pip5k1a: (TS22, RNA in situ) PMID:14681479
- Aco1: (TS22, RNA in situ) PMID:14681479
- Nr2f6: (TS22, RNA in situ) PMID:14681479; (TS27, RNA in situ) PMID:15618518
- Ippk: (TS22, RNA in situ) PMID:14681479
- Tgfb3: (TS25, immunohistochemistry) PMID:1955457
- Mxd3: (TS27, RNA in situ) PMID:15618518
- Frg1: (TS27, RNA in situ) PMID:27234941; (TS27, immunohistochemistry) PMID:27234941; 4 more
- Atp11a: (TS28, RNA in situ) PMID:11015572
- Gfap: (TS22, RNA in situ) PMID:14681479
- P4ha3: (TS22, RNA in situ) PMID:14681479
- Acad9: (TS22, RNA in situ) PMID:14681479
- Pgs1: (TS22, RNA in situ) PMID:14681479
- Carns1: (TS22, RNA in situ) PMID:14681479
- Atrx (ATRX, chromatin remodeler): (TS22, RNA in situ) PMID:14681479
- Tyms: (TS22, RNA in situ) PMID:14681479
- Dtymk: (TS22, RNA in situ) PMID:14681479
- Aldh18a1: (TS22, RNA in situ) PMID:14681479
- Ifitm1: (TS22, knock-in reporter) PMID:23115618; (TS21, knock-in reporter) PMID:23115618
- Dusp9: (TS22, RNA in situ) PMID:14681479
- Nfix: (TS24, RNA in situ) PMID:9056636; (TS22, RNA in situ) PMID:14681479; 1 more
- Ugdh: (TS22, RNA in situ) PMID:14681479
- Nrp2 (neuropilin 2): (TS20, RNA in situ) PMID:11231073; (TS23, RNA in situ) PMID:9331348
- Nkx3-1: (TS23, RNA in situ) PMID:10415359; (TS21, RNA in situ) PMID:10415359
- Enpp1: (TS22, RNA in situ) PMID:14681479
- Pigf: (TS22, RNA in situ) PMID:14681479
- Dmrta2 (doublesex and mab-3 related transcription factor like family A2): (TS22, RNA in situ) PMID:14681479
- Gbx2: (TS27, RNA in situ) PMID:15618518
- Ca12: (TS22, RNA in situ) PMID:14681479
- Me3: (TS22, RNA in situ) PMID:14681479
- Adcy3: (TS25, immunohistochemistry) PMID:28122017
- Polr2d: (TS22, RNA in situ) PMID:14681479
- Hdac2: (TS21, RNA in situ) PMID:20979029
- Bsg: (TS26, RT-PCR) PMID:20369361; (TS23, RT-PCR) PMID:20369361; 3 more
- Chsy1: (TS22, RNA in situ) PMID:14681479
- Hap1: (TS22, RNA in situ) PMID:14681479
- Pck2: (TS22, RNA in situ) PMID:14681479
- Fzd3: (TS22, RNA in situ) PMID:14681479
- Adcy7: (TS22, RNA in situ) PMID:14681479
- Sfrp4: (TS22, RNA in situ) PMID:14681479
- Fkbp3: (TS22, RNA in situ) PMID:14681479
- Ube4b: (TS22, RNA in situ) PMID:14681479
- Prrx2: (TS22, RNA in situ) PMID:14681479
- Slc30a1: (TS22, RNA in situ) PMID:14681479
- Kifc1 (kinesin family member C1): (TS22, RNA in situ) PMID:14681479
- Sepsecs: (TS22, RNA in situ) PMID:14681479
- Mir23b: (TS20, RNA in situ) PMID:27471470
- Col18a1: (TS22, RNA in situ) PMID:14681479
- Tgfb1: (TS27, immunohistochemistry) PMID:28825193; (TS21, RNA in situ) PMID:15136142; 1 more
- Pds5b: (TS22, RNA in situ) PMID:14681479
- Gtf2i: (TS27, RNA in situ) PMID:15618518
- Pou3f3: (TS27, RNA in situ) PMID:15618518; (TS22, RNA in situ) PMID:14681479
- Mmp2: (TS28, RNA in situ) PMID:1471951
- Septin7: (TS22, RNA in situ) PMID:14681479
- Sst: (TS22, RNA in situ) PMID:17953485; (TS22, RNA in situ) PMID:14681479
- Cpd: (TS22, RNA in situ) PMID:14681479
- Dmp1 (dentin matrix protein 1): (TS24, RNA in situ) PMID:12369786; (TS28, immunohistochemistry) PMID:19001636; 2 more
- Krit1: (TS26, RNA in situ) PMID:12204286; (TS24, RNA in situ) PMID:12204286
- Map3k12: (TS22, RNA in situ) PMID:14681479
- Suv39h1: (TS22, RNA in situ) PMID:14681479
- Mkln1: (TS22, RNA in situ) PMID:17049906
- Sephs2: (TS22, RNA in situ) PMID:14681479
- Uqcrc2: (TS22, RNA in situ) PMID:14681479
- Nfyb: (TS22, RNA in situ) PMID:14681479
- Tspyl2: (TS24, immunohistochemistry) PMID:12619135; (TS22, immunohistochemistry) PMID:12619135; 1 more
- Map3k5: (TS25, immunohistochemistry) PMID:9367868; (TS22, RNA in situ) PMID:14681479
- Cdh3: (TS22, RNA in situ) PMID:14681479; (TS27, RT-PCR) PMID:34957547
- Runx3 (runt related transcription factor 3): (TS25, RNA in situ) PMID:17352693; (TS22, RNA in situ) PMID:14681479
- Col6a1: (TS27, immunohistochemistry) PMID:8853993
- Apba2: (TS22, RNA in situ) PMID:14681479
- Dnmt1: (TS26, RNA in situ) PMID:9794235; (TS22, RNA in situ) PMID:14681479
- Eps8l3: (TS22, RNA in situ) PMID:14681479
- Kif5b: (TS22, RNA in situ) PMID:14681479
- Sox5 (SRY (sex determining region Y)-box 5): (TS22, RNA in situ) PMID:14681479
- Man1a2: (TS22, RNA in situ) PMID:14681479
- Memo1: (TS22, RNA in situ) PMID:14681479
- Golga4: (TS22, RNA in situ) PMID:14681479
- Tars1: (TS22, RNA in situ) PMID:14681479
- Dkk1: (TS22, RNA in situ) PMID:14681479
- Gli1: (TS23, RNA in situ) PMID:12385751; (TS27, RNA in situ) PMID:12385751; 1 more
- Traf4 (TNF receptor associated factor 4): (TS22, RNA in situ) PMID:14681479
- Tcf4: (TS27, RNA in situ) PMID:15618518; (TS22, RNA in situ) PMID:14681479
- Impa2: (TS22, RNA in situ) PMID:14681479
- Itpa: (TS22, RNA in situ) PMID:14681479
- Pafah1b1 (platelet-activating factor acetylhydrolase, isoform 1b, subunit 1): (TS22, RNA in situ) PMID:14681479
- Pde4a (phosphodiesterase 4A, cAMP specific): (TS22, RNA in situ) PMID:14681479
- Ndufa10: (TS22, RNA in situ) PMID:14681479
- Esd: (TS22, RNA in situ) PMID:14681479
- B4galt3: (TS22, RNA in situ) PMID:14681479
- Slc39a1: (TS22, RNA in situ) PMID:14681479
- Ywhae: (TS22, RNA in situ) PMID:14681479; (TS23, RNA in situ) PMID:7750640; 1 more
- Abcd2 (ATP-binding cassette, sub-family D member 2): (TS22, RNA in situ) PMID:14681479
- Abracl: (TS22, RNA in situ) PMID:14681479
- Slc5a3: (TS22, RNA in situ) PMID:14681479
- Aars1: (TS22, RNA in situ) PMID:14681479
- Foxn4: (TS27, RNA in situ) PMID:15618518
- Per2: (TS22, RNA in situ) PMID:14681479; (TS25, immunohistochemistry) PMID:21156215; 2 more
- Extl3 (exostosin-like glycosyltransferase 3): (TS22, RNA in situ) PMID:14681479
- Parvb: (TS22, RNA in situ) PMID:14681479
- Calm1: (TS22, RNA in situ) PMID:14681479
- Nt5c3: (TS22, RNA in situ) PMID:14681479
- Tbk1: (TS22, RNA in situ) PMID:14681479
- Osr2 (odd-skipped related 2): (TS27, RNA in situ) PMID:15618518
- Gata3: (TS22, RNA in situ) PMID:14681479
- Tacc3: (TS21, RNA in situ) PMID:11025203; (TS25, RNA in situ) PMID:11025203
- Bmp7: (TS20, RNA in situ) PMID:23891934; (TS24, RNA in situ) PMID:23891934; 5 more
- Arg2: (TS22, RNA in situ) PMID:14681479
- Atp5pd: (TS22, RNA in situ) PMID:14681479
- Htr2c: (TS23, immunohistochemistry) PMID:10978843
- Sars2: (TS22, RNA in situ) PMID:14681479
- Polr2a: (TS22, RNA in situ) PMID:14681479
- Ift140: (TS28, RT-PCR) PMID:31238004
- Brwd1: (TS22, RNA in situ) PMID:14681479
- Mtr: (TS22, RNA in situ) PMID:14681479
- Nkx2-1: (TS22, RNA in situ) PMID:14681479
- Bcat1: (TS22, RNA in situ) PMID:14681479
- Wnt5a: (TS22, RNA in situ) PMID:14681479
- Sdhc: (TS22, RNA in situ) PMID:14681479
- Trp53bp2: (TS22, RNA in situ) PMID:14681479
- Gsto1: (TS22, RNA in situ) PMID:14681479
- Erbb2: (TS23, immunohistochemistry) PMID:42060361; (TS21, immunohistochemistry) PMID:42060361
- Ndufa7: (TS22, RNA in situ) PMID:14681479
- Pklr: (TS22, RNA in situ) PMID:14681479; (TS22, RNA in situ) PMID:17626619
- Foxj2: (TS22, RNA in situ) PMID:11025217; (TS22, RNA in situ) PMID:14681479
- Enpp2: (TS22, RNA in situ) PMID:10473125; (TS22, RNA in situ) PMID:14681479
- Rcan1: (TS22, RNA in situ) PMID:14681479
- Pcyt2: (TS22, RNA in situ) PMID:14681479
- Zfp521: (TS27, RNA in situ) PMID:15618518
- Gtf2ird1: (TS26, knock-in reporter) PMID:17239664; (TS22, immunohistochemistry) PMID:12971990; 5 more
- Arid5b: (TS27, RNA in situ) PMID:15618518
- Top2a: (TS22, RNA in situ) PMID:14681479
- Snrpe: (TS27, RNA in situ) PMID:16033648
- Son: (TS27, RNA in situ) PMID:16033648; (TS22, RNA in situ) PMID:14681479
- Atp7b: (TS22, RNA in situ) PMID:14681479
- Ndufa9: (TS22, RNA in situ) PMID:14681479
- Itga4: (TS23, RNA in situ) PMID:8522070; (TS22, RNA in situ) PMID:14681479
- Mgat2: (TS22, RNA in situ) PMID:14681479
- Fndc5: (TS28, RT-PCR) PMID:34650969
- Kars1: (TS22, RNA in situ) PMID:14681479
- Guk1: (TS22, RNA in situ) PMID:14681479
- Smc1a: (TS22, RNA in situ) PMID:14681479
- Hgd: (TS22, RNA in situ) PMID:14681479
- Hgf: (TS22, RNA in situ) PMID:14681479
- Rb1: (TS21, immunohistochemistry) PMID:15649466
- Zfp516: (TS22, RNA in situ) PMID:14681479
- Rala: (TS22, RNA in situ) PMID:11025226; (TS24, RNA in situ) PMID:11025226
- Ak3: (TS22, RNA in situ) PMID:14681479
- Sox2: (TS27, RNA in situ) PMID:15618518; (TS22, RNA in situ) PMID:14681479
- Bglap2: (TS26, RNA in situ) PMID:12369786
- Smc4: (TS22, RNA in situ) PMID:14681479
- Apoe: (TS22, RNA in situ) PMID:14681479
- Galnt3: (TS22, RNA in situ) PMID:14681479
- Ahcyl1: (TS22, RNA in situ) PMID:14681479
- Irf6: (TS20, RNA in situ) PMID:23239958
- Hsd3b9: (TS22, RNA in situ) PMID:14681479
- Pds5a: (TS22, RNA in situ) PMID:14681479
- Sox11: (TS22, RNA in situ) PMID:14681479; (TS22, RNA in situ) PMID:9632656; 3 more
- Dvl1: (TS22, RNA in situ) PMID:27321946
- Fgf4: (TS22, RNA in situ) PMID:14681479
- Dazap1: (TS22, RNA in situ) PMID:14681479
- Trp53inp1: (TS22, RNA in situ) PMID:14681479
- Bbx: (TS27, RNA in situ) PMID:15618518
- Pdk1: (TS22, RNA in situ) PMID:14681479
- Bub1b: (TS22, RNA in situ) PMID:14681479
- Epha3 (Eph receptor A3): (TS22, RNA in situ) PMID:14681479
- Pabpc4: (TS27, RNA in situ) PMID:16033648
- Zfp777: (TS27, RNA in situ) PMID:15618518
- Hmox1 (heme oxygenase 1): (TS22, RNA in situ) PMID:14681479
- Ctps2: (TS22, RNA in situ) PMID:14681479
- Gcat: (TS22, RNA in situ) PMID:14681479
- Ndrg2: (TS22, RNA in situ) PMID:14681479
- Pcyt1a: (TS22, RNA in situ) PMID:14681479
- Grb14: (TS22, immunohistochemistry) PMID:39343875
- Grb7: (TS22, immunohistochemistry) PMID:39343875
- Ndufs5: (TS22, RNA in situ) PMID:14681479
- Has3: (TS22, RNA in situ) PMID:14681479
- Pde4dip: (TS22, RNA in situ) PMID:14681479
- Ngfr: (TS22, RNA in situ) PMID:14681479
- Bckdhb: (TS22, RNA in situ) PMID:14681479
- Ganab: (TS22, RNA in situ) PMID:14681479
- Tgds: (TS22, RNA in situ) PMID:14681479
- Arid1a: (TS22, RNA in situ) PMID:14681479
- Acat2: (TS22, RNA in situ) PMID:14681479
- Wapl: (TS22, RNA in situ) PMID:14681479
- Tesk1: (TS22, RNA in situ) PMID:27588418
- Frzb (frizzled-related protein): (TS22, RNA in situ) PMID:14681479
- Tbx22: (TS25, RNA in situ) PMID:12374769
- Rora (RAR-related orphan receptor alpha): (TS22, RNA in situ) PMID:14681479; (TS22, RNA in situ) PMID:17953485
- Fgf20: (TS22, RNA in situ) PMID:14681479; (TS22, RNA in situ) PMID:16123981
- Ptch2: (TS26, RNA in situ) PMID:9811851
- Vdac2: (TS22, RNA in situ) PMID:14681479
- Yars1 (tyrosyl-tRNA synthetase 1): (TS22, RNA in situ) PMID:14681479
- Trip13: (TS22, RNA in situ) PMID:14681479
- Lta4h: (TS22, RNA in situ) PMID:14681479
- Spen: (TS27, RNA in situ) PMID:16033648
- Gpt2: (TS22, RNA in situ) PMID:14681479
- Pik3r3: (TS22, RNA in situ) PMID:14681479
- Plod1: (TS22, RNA in situ) PMID:14681479
- Lipg (lipase G, endothelial type): (TS22, RNA in situ) PMID:14681479
- Fyn (Fyn proto-oncogene, Src family tyrosine kinase): (TS22, RNA in situ) PMID:14681479
- Bambi: (TS22, RNA in situ) PMID:14681479
- Cdk4: (TS22, RNA in situ) PMID:14681479
- Gdf11: (TS27, RNA in situ) PMID:10072786
- Mapk3: (TS27, immunohistochemistry) PMID:28825193
- Ndufa12: (TS22, RNA in situ) PMID:14681479
- Spast: (TS22, RNA in situ) PMID:14681479
- Atp5mc3: (TS22, RNA in situ) PMID:14681479
- Ube3c (ubiquitin protein ligase E3C): (TS22, RNA in situ) PMID:14681479
- Msx1: (TS24, RNA in situ) PMID:1353971; (TS22, RNA in situ) PMID:1353971; 1 more
- Hmgb1: (TS27, RNA in situ) PMID:15618518
- Hsp90aa1: (TS20, immunohistochemistry) PMID:12136260; (TS21, immunohistochemistry) PMID:12136260
- Vldlr: (TS22, RNA in situ) PMID:14681479
- Cds1: (TS22, RNA in situ) PMID:14681479
- Rbm4: (TS22, RNA in situ) PMID:14681479
- Degs1: (TS22, RNA in situ) PMID:14681479
- Snhg8: (TS22, RNA in situ) PMID:14681479
- Pla2g4e: (TS22, RNA in situ) PMID:14681479
- Itga3: (TS22, RNA in situ) PMID:14681479
- Pdhb: (TS22, RNA in situ) PMID:14681479
- Nrip1: (TS22, RNA in situ) PMID:14681479
- Kdm1b: (TS22, RNA in situ) PMID:14681479
- Prim2: (TS22, RNA in situ) PMID:14681479
- Dlx2: (TS22, RNA in situ) PMID:14681479; (TS22, RNA in situ) PMID:1678612; 5 more
- Slc25a3: (TS22, RNA in situ) PMID:14681479
- Brd2: (TS27, RNA in situ) PMID:15618518
- Msto1: (TS22, RNA in situ) PMID:14681479
- Sema7a: (TS22, RNA in situ) PMID:14681479
- Galnt7 (polypeptide N-acetylgalactosaminyltransferase 7): (TS22, RNA in situ) PMID:14681479
